uroporphyrinogen III biosynthetic process
Escherichia coli K-12, Gene Ontology annotations

The chemical reactions and pathways resulting in the formation of uroporphyrinogen III.

Identifier: GO:0006780
Synonyms: uroporphyrinogen III anabolism; uroporphyrinogen III biosynthesis; uroporphyrinogen III formation; uroporphyrinogen III synthesis
Parent terms: is a porphyrin-containing compound biosynthetic process; is a carboxylic acid biosynthetic process; is a uroporphyrinogen III metabolic process
Aspect: biological process
Evidence codes: IEA electronic annotation; IMP mutant phenotype

Genes annotated directly (2):
- hemD (uroporphyrinogen-III synthase): involved in, IEA
- hemE (uroporphyrinogen decarboxylase): acts upstream of or within, IMP PMID:1104578
